BL6033 (WDR42A)
Homo sapiens, Harmonizome dataset NURSA Protein Complexes

Set type: protein complex
Association: protein-protein complex associations by identification of protein in complex recovered using IP-MS
Measurement: protein complex by immuno-precipitation followed by mass spectrometry

Genes (71):
DDX17, HADHA, DDX5, TRIM21, DCD, TUBB6, CCAR2, ACTG2, CCT2, RIF1, TUBB7P, CCT6A, DCAF8, NCOA3, PRKDC, TOP2A, DDX21, HSPA6, PIH1D2, TPRKB, POLR1A, TUBB, DDB1, MKI67, TUBA3E,
HSPA1L, HSP90AA1, FLNA, HSP90AB1, HNRNPM, NDE1, TUBB2A, HSPA2, LMNA, TUBB4B, IGFBP3, FNTB, ACTG1, ZBTB43, HNRNPUL2, HADHB, TUBA1C, CCT3, USP28, CCT4, RCN1, CCT8, C4B, TRPM3, HSPB1,
RAB33B, CARD10, TP53BP1, HSPA1B, EEF1A1, FNTA, HSPA5, RUVBL2, NUMA1, CRBN, CUL4A, AMDHD2, PCBP1, AGPS, CLTC, UBQLN4, CCT7, TCP1, GCN1, HSPA8, RBBP7
